# FAD binding

Organism: Aspergillus nidulans FGSC A4
Source: Gene Ontology annotations
Aspect: molecular function
Evidence codes: IBA biological aspect of ancestor; IEA electronic annotation; ISS sequence or structural similarity

Binding to the oxidized form, FAD, of flavin-adenine dinucleotide, the coenzyme or the prosthetic group of various flavoprotein oxidoreductase enzymes.

Genes annotated directly (1):
- niaD (nitrate reductase niaD): enables, ISS

Genes annotated directly: enables, IEA (123):
- afoD
- afoF
- ANIA_00174 (FAD-dependent oxidoreductase)
- ANIA_00520 (uncharacterized protein)
- ANIA_00530 (uncharacterized protein)
- ANIA_00836 (D-arabinono-1,4-lactone oxidase)
- ANIA_01142 (putative isoamyl alcohol oxidase)
- ANIA_01310 (FAD-binding oxidoreductase)
- ANIA_01311 (FAD-dependent oxidoreductase)
- ANIA_01329 (FAD-binding oxidoreductase)
- ANIA_01510 (ER oxidoreductin)
- ANIA_01623 (NAD(P)/FAD-dependent oxidoreductase)
- ANIA_01786 (FAD-dependent oxidoreductase)
- ANIA_01787 (FAD-binding oxidoreductase)
- ANIA_01821 (putative FAD-binding monooxygenase)
- ANIA_01881 (putative salicylate hydroxylase)
- ANIA_02033 (FAD-dependent oxidoreductase)
- ANIA_02075 (uncharacterized protein)
- ANIA_02114 (uncharacterized protein)
- ANIA_02387 (FAD-binding oxidoreductase)
- ANIA_02574 (FAD-binding oxidoreductase)
- ANIA_02593 (uncharacterized protein)
- ANIA_02648 (putative isoamyl alcohol oxidase)
- ANIA_02653 (FAD-dependent oxidoreductase)
- ANIA_02835 (uncharacterized protein)
- ANIA_03083 (uncharacterized protein)
- ANIA_03227 (protein pkfD)
- ANIA_03235 (uncharacterized protein)
- ANIA_03351 (FAD-binding oxidoreductase)
- ANIA_03382 (protein salA)
- ANIA_03392 (putative salicylate hydroxylase)
- ANIA_03399 (FAD-binding oxidoreductase)
- ANIA_03536 (putative FAD monooxygenase)
- ANIA_03569 (uncharacterized protein)
- ANIA_03782 (oleate hydratase)
- ANIA_03902 (uncharacterized protein)
- ANIA_04002 (uncharacterized protein)
- ANIA_04344 (uncharacterized protein)
- ANIA_04363 (FAD-binding oxidoreductase)
- ANIA_04576 (putative monooxygenase)
- ANIA_04792 (uncharacterized protein)
- ANIA_05044 (uncharacterized protein)
- ANIA_05258 (FAD-binding oxidoreductase)
- ANIA_05310 (uncharacterized protein)
- ANIA_05417 (FAD-dependent oxidoreductase)
- ANIA_05507 (uncharacterized protein)
- ANIA_05550 (uncharacterized protein)
- ANIA_05846 (FAD-binding oxidoreductase)
- ANIA_06018 (FAD-dependent oxidoreductase)
- ANIA_06130 (uncharacterized protein)
- ANIA_06459 (uncharacterized protein)
- ANIA_06742 (putative salicylate hydroxylase)
- ANIA_06750 (FAD-dependent oxidoreductase)
- ANIA_06752 (acyl-CoA oxidase aoxA)
- ANIA_06765 (acyl-CoA oxidase aoxB)
- ANIA_06807 (uncharacterized protein)
- ANIA_06876 (FAD-binding oxidoreductase)
- ANIA_07068 (FAD-binding oxidoreductase)
- ANIA_07075 (FAD-binding oxidoreductase)
- ANIA_07081 (FAD-dependent oxidoreductase)
- ANIA_07153 (uncharacterized protein)
- ANIA_07178 (uncharacterized protein)
- ANIA_07187 (FAD-dependent oxidoreductase)
- ANIA_07251 (uncharacterized protein)
- ANIA_07269 (FAD-binding oxidoreductase)
- ANIA_07274 (FAD-binding oxidoreductase)
- ANIA_07382 (putative salicylate hydroxylase)
- ANIA_07415 (uncharacterized protein)
- ANIA_07418 (putative FAD monooxygenase)
- ANIA_07684 (putative monooxygenase)
- ANIA_07897 (protein dbaB)
- ANIA_07902 (protein dbaH)
- ANIA_08140 (FAD-dependent oxidoreductase)
- ANIA_08152 (uncharacterized protein)
- ANIA_08199 (FAD-dependent oxidoreductase)
- ANIA_08206 (protein fmoA)
- ANIA_08317 (putative D-lactate dehydrogenase (cytochrome))
- ANIA_08370 (uncharacterized protein)
- ANIA_08378 (FAD-dependent oxidoreductase)
- ANIA_08405 (putative isoamyl alcohol oxidase)
- ANIA_08470 (uncharacterized protein)
- ANIA_08521 (FAD-dependent oxidoreductase)
- ANIA_08588 (FAD-dependent oxidoreductase)
- ANIA_08592 (uncharacterized protein)
- ANIA_08716 (FAD-dependent oxidoreductase)
- ANIA_08756 (putative phenol monooxygenase)
- ANIA_08964 (uncharacterized protein)
- ANIA_08967 (FAD-binding oxidoreductase)
- ANIA_09029 (uncharacterized protein)
- ANIA_09066 (FAD-binding oxidoreductase)
- ANIA_09161 (uncharacterized protein)
- ANIA_09297 (oleate hydratase)
- ANIA_09308 (FAD-binding oxidoreductase)
- ANIA_10024 (FAD-dependent oxidoreductase)
- ANIA_10084 (putative phenol 2-monooxygenase)
- ANIA_10287 (oleate hydratase)
- ANIA_10388 (uncharacterized protein)
- ANIA_10392 (FAD-binding oxidoreductase)
- ANIA_10402 (FAD-binding oxidoreductase)
- ANIA_10582 (putative FAD binding monooxygenase)
- ANIA_10814 (uncharacterized protein)
- ANIA_10863 (FAD-dependent oxidoreductase)
- ANIA_10884 (uncharacterized protein)
- ANIA_10888 (putative monooxygenase)
- ANIA_10916 (FAD-dependent monooxygenase)
- ANIA_10930 (putative FAD-dependent oxygenase)
- ANIA_10948 (uncharacterized protein)
- ANIA_10952 (putative FAD monooxygenase)
- ANIA_11035 (uncharacterized protein)
- ANIA_11045 (FAD-binding oxidoreductase)
- ANIA_11187 (uncharacterized protein)
- ANIA_11243 (FAD-dependent oxidoreductase)
- apdD
- asqG
- asqH
- asqM
- ausM
- bna4 (kynurenine 3-monooxygenase)
- COQ6
- erg1 (squalene monooxygenase erg1)
- hxA (xanthine dehydrogenase hxA)
- hxnS
- mdpD

Genes annotated directly: enables, IBA (11):
ANIA_01825 ANIA_09277 ANIA_08346 ANIA_03522 ANIA_06026 ANIA_08215 fhpA prnD ANIA_05883 ANIA_11221 ANIA_00387

Identifier: GO:0071949
Synonyms: oxidized flavin adenine dinucleotide binding; oxidized flavine-adenine dinucleotide binding
Parent terms: is a flavin adenine dinucleotide binding
